Organism: Homo sapiens
Source: Harmonizome dataset DisGeNET Gene-Disease Associations
Set type: disease
Association: gene-disease associations curated from genetic association studies
Measurement: genetic association by data aggregation from genome-wide association and other genetic association studies

Genes (10):
GDAP1, GJB1, KIF1B, LONP1, MAD2L1BP, MATR3, MFN2, SLC5A7, TRPV4, VCP

Gene list: Partial Paralysis (Paresis) Vocal Cords
Link: https://www.disgenet.org/browser/0/1/0/C0751576
